Gene list: treatment
Species: Homo sapiens
Database: Harmonizome dataset GeneRIF Biological Term Annotations
Description: A process in which the act is intended to modify or alter some other material entity, (Experimental Factor Ontology, EFO_0000727)
Set type: biological term
Association: gene-biological term associations from literature-supported statements describing functions of genes
Measurement: association by literature curation

Genes (2033):
CEBPB, CXCL13, COMT, MIR26A1, CCND3, HOXB13, MTHFR, IKBKE, IL12A, SOCS3, SOX9, MIR30A, MT1E, SERPIND1, NDRG4, GFER, SELE, PIK3R1, COL4A1, CBL, NXNL1, SCIN, STX18, FLCN, EBI3,
SRXN1, ERG, OXTR, FOXA1, RAB6A, PRKAA1, ALB, APOBEC3F, ETS2, ARHGDIA, PAXBP1, SEMA5A, BST2, SDC4, NFATC1, EZR, RBM39, NPY, IL32, TFAP2A, MUC16, LAMC2, TRAF6, PES1, S1PR2,
OLR1, AZGP1, CDA, MIR449B, BMP5, TGM5, CHKA, MSI2, RORA, PDE4B, EIF4EBP1, ATP5F1B, SND1, SNCG, SRD5A2, CDK2, CBLL1, LGALS3BP, ESR1, TACSTD2, GAST, GOLGA2, UBQLN1, SOD3, TTR,
PER3, SELENBP1, CCN2, BCR, OAT, MSH3, TLR6, INHBB, EIF2AK3, ULBP2, LPL, COL18A1, UGCG, STAP2, EDN1, TERT, IFNAR1, IL12B, CALR, KISS1R, MAFF, MLH1, SLC2A5, NFE2L2, CA12,
BCHE, INSM1, DNMT3A, DSG2, CD27, LILRA3, VASP, HDAC1, ERBB2, NQO1, RET, DDX5, MGMT, MMP28, CCR2, ANXA13, GDF5, SIAH1, PTK7, SMAD2, IL25, RHOB, MTOR, MALT1, HLA-C,
ALDH5A1, MAP2K2, CNTN2, SPI1, MDK, GRK2, IL21, FFAR1, RRAS, ASXL1, FCGR2A, ABCC2, MIR200B, MIR378A, DRD2, POLD2P1, DIABLO, FGFR1, EIF3A, NTF3, SCN5A, MME, CYP1B1, ESRP1, SLC2A4,
SOCS4, IL2RG, MMP19, PTGFRN, STMN3, RLBP1, HSP90AA1, GABRA2, WNT4, GRM2, ERN1, SAT1, TLR7, CASP12, CCR9, AKR1B1, HTR2A, CXCL8, SLC29A1, HTATIP2, CD74, TFPI2, NRP1, HPRT1, CIAPIN1,
CD36, KCNQ1, KRT8, TNKS, CHRNE, LRP6, YEATS4, CREB1, KRTAP19-5, ST14, PDE9A, ATP8B1, SLCO1B1, F2RL2, IGH, MIR143, HUS1, CXCL2, SF3B1, IDH1, KLK3, TLR8, IFNA2, KLHDC1, PDGFRB,
B3GALT5-AS1, TXNRD1, BACE2, TMTC2, NPPC, CTAG2, CRKL, TPX2, AFF1, TNFRSF9, SP3, SUMO3, MIR181A2, PDE3A, A1BG, ITGA2, DSP, TG, PGK1, PLAU, MAPK1, TARDBP, MYB, DUSP1, WNT16,
AIFM1, HTR3A, HGS, POR, CLDN3, SSTR4, SIGLEC7, XAF1, NCOA2, MAZ, MAML1, CDKN3, ABCB5, E2F1, PCA3, IL36A, F2RL3, FCGR3B, HAS2, KPNA2, TNFRSF13C, DCLK1, NR3C1, MIR34A, LMO2,
ANXA1, RPS6KA5, SLC44A2, MT-ND4, TMPRSS15, HSPA1A, LHCGR, SREBF1, MIR29A, COL2A1, GCKR, TFRC, TSPEAR, FOXJ1, JAG1, CXCR4, TRAF3IP2, YAP1, PTTG1, SSTR5, NTRK2, ELANE, MIR1275, FOLR2, RGS4,
SFRP1, PEBP1, SMYD2, ZNF326, EML4, CCL2, EPHB4, ABCC3, GRIN2B, GPI, GRK5, ATIC, HEXB, TRIM24, RARA, JUN, TP53, HPSE, MIR593, HTR1A, TENT5C, PLA2G7, PGR, PTTG1IP, HIP1,
HMOX1, BLOC1S4, SLC28A3, KLK11, SLC18A2, MIR17HG, TNFRSF8, XRCC3, GREB1, PRSS8, MIR205, CYP2C19, SAA1, PLEKHA6, BIRC5, DOK7, NPHS1, GNB1, S100A9, IL17A, PRKCI, GCLC, IL7, RWDD2B, HCK,
IRS2, GIPR, PAWR, RELA, ARRB1, GNRH1, ADCYAP1, HFE, AKT1, GSK3A, APOB, POLI, BBS4, CHRNB4, CCL16, HSPG2, CCR4, IL1RN, SOX4, GAD2, CDK6, STS, CCL18, NGF, TRPA1,
KRTAP13-2, PNLIP, APLN, PRKACG, GIPC1, SGK1, EPHA2, AMPD1, CD1B, MT1L, SHC1, ATG5, ERBB3, IFT38, SELPLG, EPO, CXCL12, NLRP3, DRD3, NR1I2, FGF2, MT2A, MIR301B, FCRLB, PLTP,
GNAI2, FGF1, KLHL1, NOS3, NCOR1, OPRD1, IL13RA2, XDH, GRIA2, FCN3, USO1, DKC1, SLC9A1, MRPL23, CEP55, INHA, TBX21, TYMS, SAMD9, PAX8, OPRM1, MIR520H, ACP3, MAP1LC3B, CDC25A,
GNL3, P2RX3, VCAN, MGRN1, GLS2, IRF2, UCP3, SUFU, SNAP25, FBXW7, ROCK1, GRIA4, CHEK1, PLS3, CYP2C9, TSHR, MIRLET7G, CDK10, KDM3A, SDHD, CGRRF1, BAALC, NOTCH3, APOA4, DHODH,
FOXC2, GALR1, CD70, TOP2A, DIAPH1, UCP2, FLT3, CCR7, SLC6A4, CYSLTR1, POU5F1, FDPS, GRIK1, SERPINI1, KRT17, GZMB, FCGR3A, ARNT, IL9R, TGFBR3, MECP2, FEN1, NAT2, DLGAP3, GAA,
AGTR1, MYD88, JAK2, LCK, DEL22Q11.2, DKK1, IKBKG, MIR320A, S100B, PFN1, THBS1, G6PD, MIR383, POLR1G, ALAD, CD80, PTPRA, KAT5, MIR10B, MELK, HEXA, RRM1, EGR1, FXN, TIMP2,
IL1R2, OLFM4, NRG1, C3, MAP2K1, NPC2, MYOC, L1CAM, CKB, CDH2, PRPH2, CTSA, GRIA1, TTK, SERPINE1, PRR11, MN1, TNFRSF11A, EHD2, KIR2DL1, TNFSF12, MIR203A, TGFB3, LGALS3, MIR107,
GRM3, KIF6, BTG1, PRCP, ADRA2A, ITGB2, RABL3, SCN9A, MIR512-1, DEFB1, APCS, SPP1, FASN, SLC22A16, MMP12, SLC2A1, TNFRSF13B, ANXA5, PRKDC, USP25, CALB2, SSH2, KLF6, CNR2, MCL1,
PTEN, CCL3, HRH3, KRAS, CCNB1, GJA1, STAT5A, CLOCK, CACNA1C, ITGA5, HDGF, KRT12, SERPINF1, RPS6KA3, IL11, OFD1, ABCA2, BRAF, CAMP, HSD17B14, TLR5, NEK4, RORC, CDH11, FGR,
RAB27A, RBM3, ELOVL6, ICAM1, ORMDL3, MMP10, GH1, CDKN2B, SPINT2, COG2, CD40, IKZF1, XRCC5, MFSD12, BAK1, SLC38A1, NFE2, IRF3, PPARD, TCF7L2, IFITM3, ALPL, OPA1, MAP3K1, F8,
NEFL, GRIK4, ASAH1, CACNA1H, PRKCD, GSS, DIO3, YBX3, AQP9, CRLF2, RBP2, URGCP, GLI3, REG3A, AGER, NXF1, ABCC11, KIF5B, MYO18B, TOX3, OXT, BTRC, CBR3, ADM, AQP1,
CYP2C8, SFPQ, REN, CHD8, IL5, FLT1, PSTPIP1, RHOA, ADCY5, XPC, PIN1, CDKN1B, SLC38A2, CD59, EGFR, RUVBL2, TNFRSF10D, MIR542, EMILIN2, LIMK2, ESRRA, PPIA, NFKB1, GALNT8, B2M,
CAT, TMEFF2, PLK2, CYP3A5, DHPS, CYP2R1, ZFX, ELN, DHFR, TLR4, IFIT3, ERCC1, NR2C2, RFX5, BCL2L1, ACE, GC, STAT3, SPRY4, LRP5, GRIN1, FOLR1, RND3, PON1, AXL,
GAD1, FLT3LG, EWSR1, ALMS1, ATF4, JAK1, MT1H, COL5A2, MMP3, FSTL1, RARB, AICDA, PTPRJ, HIF1A, VEGFD, UCN3, EDNRB, MIR495, KITLG, HAVCR2, SETDB1, PARP1, SLC11A2, NTN1, AAAS,
THRB, C1QTNF3, CFP, HAPLN3, ABCA3, OMA1, AVPR2, KIR2DL3, MIR506, STX1A, PNMT, EEF2K, WFDC2, DAXX, PPID, KMT2A, FSCN1, VCAM1, PROK1, AURKAIP1, SLCO1B3, FGFR4, MAGED2, CHAT, FAS,
F3, NRG4, CFH, IVL, APEX1, HSD17B4, XIRP1, NMI, KDM4C, PML, SORT1, CTNNAL1, KLF2, BAX, SLC44A1, ACE2, CUEDC2, KEAP1, C2CD2, TGM1, TNFRSF1A, VIM, PPARA, APOBEC3G, ATR,
TPO, ZC3H12A, EGLN2, NOS2, IL1R1, DFFA, TSPO, PNPLA3, ABL1, IRAK4, DBT, ABCG8, MSLN, PTGS2, RGS2, ID4, LYN, KLK5, AFP, NR3C2, FOS, PIR, GADL1, MIR212, CHGA,
CPB2, CAPG, ACHE, SLC8A1, NAP1L1, PRAME, LMNB1, PTPN11, ALDOB, CNR1, CDR1, DDIT3, ABCB11, ANXA2, MIR146B, MYCN, MIR449A, GAL, TGFB2, ATG16L1, SFTPA2, GATA4, HNF4A, WT1, IL7R,
ACSL4, CD19, GP2, IGF2BP3, TH, NR1H3, PRDX4, TNFRSF6B, RETN, IGFBP2, TAGLN2, FZD8, PTK2B, IGHE, LDLR, LGALS1, PDGFRA, FOXO1, ZEB1, LPAR3, GNA13, MAPK3, MMP9, EIF2A, NOD2,
GRM4, UCA1, FZD1, NUP88, SNAI1, ANO1, RELN, SYVN1, UTS2, MIR663A, NPPB, HSD17B8, PIK3CA, KIR2DS4, APOA1, PPP2CA, SLC1A1, RGS5, ECT2, PRLR, CMPK1, SRSF2, KCNJ11, CHGB, WRN,
SLC31A1, HAS1, MCM7, CYP21A2, STUB1, IL18BP, H1-2, MX2, CBR1, IGFBP7, PDGFD, NLRP10, TIMP1, PSCA, TGFBR2, WNT2, UBE3A, ANP32CP, NR1H2, PKIB, CFL1, ADA2, ATXN1, TLR3, WIF1,
MMP14, ADIPOQ, MAP4K4, RIPK1, MDM2, MIR200C, CYP19A1, CLCN1, EXOSC5, HOXA10, CYP27B1, DCC, SOCS1, POSTN, CA2, RXRA, CD274, CCL17, PTH, FTL, LIG4, ASIC3, IL10, TNFRSF12A, SLAMF7,
ATF3, NEDD4L, KRTAP11-1, ELP1, DZIP1, AIMP2, ODC1, GM2A, APOC3, HP, DNM1, TNK2, TP63, MUC4, GDNF, MAGEA3, AR, SHBG, HNF1B, ATM, PSIP1, BMP6, P2RX5, GALNT3, MAOA,
MIRLET7A1, TYMP, SIN3B, TRPM2, CYP24A1, GNA15, ING1, ADAM17, NR5A2, WNT1, ID1, TNFSF13, MLXIP, SHC3, CCR5, SUMO2, MSN, MITF, ABCC8, NUCB2, PPARG, SMN1, PRRC2C, CNTFR, CYP2D6,
VEGFC, PLCD1, ACAT1, LRRFIP1, BDNF, IL33R, SERPING1, NRAS, TIAM1, ADRB3, AMH, CCR6, ASIC2, ARID5B, PTGDR, TGM2, TNFSF9, HPS6, PHF8, MYBL2, PTPN1, AQP4, HMGB1, KMT2E, GADD45A,
ARAF, USP7, MRE11, KIT, TSC22D3, BIRC2, SKP2, HCRT, NHEJ1, CUBN, MET, NOTCH1, CHRNA9, RAP2B, MIR192, FANCD2, KCNH2, THRA, GOLM1, PSEN1, CLDN14, SLC44A4, ABCC1, PMAIP1, TSLP,
VEGFA, GUCY2C, HSPA8, GPC3, TPMT, CDK4, MTTP, NET1, VDR, PIM1, NDRG1, HNF1A, GP6, KL, PRKAB1, DRD4, PDIA3, PCSK6, MIR145, TTF1, APBB1, FOXP3, IL1B, MEFV, ABCB1,
TMPRSS4, THBS2, PAX2, HTT, MIR181A1, SIX2, PTGES, KCNK9, ATP2B4, HRH1, GLI2, BACE1, TRPM7, TPH1, IGF2R, TUT4, C2CD4B, KIR3DS1, APP, PRDX1, GLI1, DRD5, AHSP, SNCA, GNLY,
F5, UHRF1, PRDM2, TNFSF10, FGG, F2R, GSTP1, LMNA, KCNA3, FAAH, RIPK3, BCL2, CXCL1, CLU, BNIP3, CA9, MAP2K3, MKI67, TAX1BP3, ITGAD, PPY, CD24, GRIN2A, NKX2-5, PDGFB,
ITGB4, RASSF6, EZH2, PBX1, HAPLN1, MIR17, GHRHR, BMP2, MIRLET7D, CSNK2A1, NINL, UCHL1, UGT2B15, CLDN16, RAD51, RPL5, CDH5, TRPM8, EPOR, SOD2, MIR9-2, CCNE1, ILK, DNMT3B, PANX1,
KDM1A, DGAT2, MIR181B1, INPPL1, SERPINA5, IRGM, LY6K, ZAP70, ANG, CREBBP, SLC28A2, RUNX3, CTNNBIP1, PPP2R5C, ABRAXAS1, TRPV1, TNFRSF1B, SULF1, GCG, PDE3B, IFI16, GRN, CCL5, TNFRSF11B, UBD,
ATF5, ADAR, FOXM1, HLA-DQA1, CARD18, AQP2, GRP, AKT3, TNFRSF10B, TCL1A, MIR328, HRH2, ENDOG, KLF10, PTGER3, MAPK8, HMCN1, COL1A1, EREG, PLA2G4A, MGAT5, POLH, IRF4, TNFSF11, GJC2,
KHDRBS1, IL33, VHL, MFN2, SIRT1, TSHB, TXN, CAPN10, ERAP1, SPHK2, NBN, SALL4, XIAP, CYP2B6, RAD9A, SLC38A4, PAK1, ZEB2, TUBB2B, HDAC6, HDAC2, IGF1R, GADD45B, INSL3, MERTK,
MSH6, RPGRIP1, PPP1R2, CALM1, CCK, NUCLEOLIN, FCER2, CSPG4, PRKD2, MARCKS, HTR1B, KCNK2, MAD2L2, RB1CC1, MIR122, GFI1, CAB39L, FCGR2B, PLCG1, CEBPE, PIK3CD, CACNG2, RASGRP1, MYH9, GHR,
RDX, RYBP, RASSF1, IRF9, AIRE, CNTF, DPP4, MFAP2, P2RX7, RPS6KB1, IL6ST, AGT, REST, ENO2, NCOA1, IAPP, PRKAA2, CRP, WBP1L, MAP2K4, PPBP, S100A1, ALDH1A2, SP1, HTR5A,
IFNG, TBC1D4, IGF2, LEP, KRTAP13-4, WNT5B, TUBB3, SLC4A1, FN1, BEST1, SELP, CXCL10, SPA17, S100A10, CENPW, FIP1L1, LRG1, S100A8, TK1, MIA, AQP5, MS4A1, HMBS, MIR19B1, BCL2A1,
AURKB, HSP90B1, FTO, TNFSF15, GRM5, BMP4, SIGLEC12, RLN2, FCGBP, CHD1L, CYBA, YWHAQ, COL4A3, HMGA1, APOA2, SDC1, CES1, TK2, ERRFI1, HSPB1, AKT1S1, TXNIP, CYP3A4, CCL20, IFNB1,
FES, LRRK2, TNPO3, IL6R, CXCR3, SSX1, TMSB15A, CHI3L1, IFNA1, FABP7, ADRB2, SULT1E1, CTF1, FLNA, MT1G, DTL, EGLN1, CLDN1, PRKACB, PDPK1, KIR2DS2, BMP7, IFN1@, H2AX, MIR326,
MIR133A1, ZBTB7A, DDX3X, KDR, PLAT, MIR153-1, CASP3, SULT4A1, TBP, GCK, MTDH, LNX2, SPARC, PRNP, SOCS7, F9, MIR21, NOX4, XRCC6, ROCK2, TNNI3, CFLAR, CYP11B2, F2, ONECUT1,
MIR590, CYP2A6, FST, AGTR2, HMGN5, EEF2, SLC28A1, GPER1, TLR2, ETS1, AHR, BMAL1, DDX43, CHRNB2, TDP2, CD9, CD1A, RNF216, PADI4, HLA-B, SERPINA12, FCGR2C, PPARGC1A, MAPK14, PRKN,
NASP, ITGA4, BAG1, MIR494, FOXO4, AIP, SLC22A5, ABCF1, ACTL7A, TLR9, IGFBP3, MC2R, FRZB, SLC39A4, GNG2, PRKACA, PSMC3, NEK6, CGA, RUNX1, IDO1, PODXL, BRS3, CNN2, NCOR2,
GATA3, MMP1, PLA2G2A, MFAP5, THBD, HTRA1, ARF6, B3GNT8, RALA, INS, ANGPT1, GYS1, MIR125B1, DELEC1, RPE65, AKT2, PLK1, XBP1, PDCD5, LILRB4, LTBR, POLK, IL1A, WWTR1, SST,
HGF, MIR15A, RBM15, TREM2, EIF4E, DNAJC3, CST3, NR1H4, TP73, ITLN1, SERPINA1, KISS1, STK11, RIN1, MX1, PMF1, LCN2, PKM, EDNRA, CARM1, PHB1, TFAP2B, CASP8, MLANA, FOSL1,
ABCG2, TLK1, ADAM29, STAT5B, NRXN1, TNFSF13B, CLDN11, MAP3K14, RELB, CITED2, LIPG, IL18, MIR302B, NEXN, CAP1, NOS1, SULT1A1, GLCCI1, TNFAIP6, HLA-DRB1, APC, IL3RA, TMPRSS2, HSD17B1, VGF,
MCAM, CHRNA3, KCNJ2, SMO, ESR2, TFE3, BCL6, RECK, KCNJ1, TF, ITGA3, GDF15, CTSD, MLLT3, GABRA6, SLC6A2, ASNS, COQ2, SCARB1, MAP3K5, SLC25A5, CRHR1, SLC5A5, WWOX, TACR1,
ELAVL1, MIR320D1, P2RY2, IBSP, DBH, SMAD4, ANGPT2, CX3CR1, SMAD3, NF2, EIF2AK2, SHH, NOG, AURKA, RALBP1, CD209, APOA5, RRM2, ESRRG, CREM, PLIN1, PEBP4, LGR5, PPP2R5A, YES1,
P2RY1, BSG, MIR199A1, TIMP4, TAAR6, SLC30A4, CD68, GHRL, TCEAL1, SIRT2, ACAD9, CTSB, MIR214, IGF1, CD52, MTA1, MIR221, EPCAM, SPAG5, BRCA2, AKR1C1, HSD11B1, JUNB, RAPGEF1, MYH11,
VIP, PTGS1, LTA, ITGA1, FGF10, MC4R, PTGDR2, APAF1, TEK, MIR152, REPS1, PROC, BIRC7, HBA1, ADRB1, SLC10A1, NAMPT, CYCS, AKR1B10, ELK1, MIR16-1, CIP2A, REEP5, RAG2, ADAM12,
LOC100128356, CCNA2, CXCL9, SLCO1C1, MARCHF9, VWF, SFTPB, EEF1A2, MIR137, IL13, CYP2W1, STAT1, HLA-DQB1, VKORC1, KCNA5, GSTZ1, RBPMS, KCNMB1, PIK3CG, TNFSF18, FGB, KLK2, FMO3, MPO, WNT11,
PRKCZ, HSF1, MYBBP1A, ALDH7A1, VPS13C, GJB1, IL16, CD83, CCL24, FSHR, TUBB, PDE4D, TGFA, TRPC3, SERPINB2, CD84, ADORA2B, SERTAD1, HLA-G, GATA1, IL2, BBC3, SFN, LETMD1, KLF4,
CLEC4A, STAT6, CTLA4, NRIP1, CSF2, CYP4F2, NPHS2, NOTCH2, HPS1, GPR55, PAEP, MMP2, IL20, SPINT1, PRDM1, TIMP3, CYP1A2, PMM2, RPGR, RB1, NPC1, CCL11, PRKAR2A, CD28, HHIP,
PRL, ALOX5, RPS2, PTP4A3, IL6, RAPGEF3, NSD1, TNF, CREB3, CASP8AP2, ITGAX, OR51E1, CBFB, CSF3, MT1B, TMSB4X, CD4, RAF1, MAP2K6, BPI, IFNL2, CLDN6, MFGE8, SLC23A2, LOX,
AIF1, TBC1D7, PARG, CYSLTR2, IGFBP1, SYN2, GSTT1, KIR2DS3, FLI1, MIR146A, IL15, MIF, CDH1, TFCP2, FHIT, MPL, HLA-DRB4, DISC1, GIT2, GSTM1, MIR155, CDKN2A, YBX1, FGF7, BCL3,
GLRA1, MICB, MUSK, ORAI1, IFNL4, CENPH, CYBB, KCNN4, LPAR2, MYC, GNB3, NUP153, TOPBP1, ACP5, CRABP1, CAV1, PRDX2, ITGB1, TOR1A, SRSF5, RXFP1, HTRA4, TNFRSF21, KAT2A, MSH2,
ATF1, C5, BHLHE41, HSPA4, HRAS, SERPINB5, SMN2, POLR2A, CDKN1A, OGT, ERCC2, CD14, DYSF, PSMB5, CD200, ING4, NCOA3, ARRB2, MIR15B, BIRC3, FOXO3, HSPA5, HOXD9, MIR135B, PDLIM5,
IRF1, MAGEA1, KRT5, NODAL, CTCFL, TYR, DRD1, IGFBP4, ITGAV, SGSH, NF1, ANKK1, ARMS2, UBB, MAPKAPK2, TMTC1, ITPR1, CIITA, IDH2, UGT1A1, F10, AREG, HDAC4, SOST, ATRIP,
AMACR, DPYD, SOD1, MED1, AHSG, CD177, PARP14, ENPP2, SLPI, CSTA, RLN1, ID2, ADAMTS13, CD44, HEY1, MAPK7, PTHLH, LPA, HOMER1, BCL2L12, AEBP1, SPHK1, CHUK, SRD5A1, EFEMP1,
ERCC5, RHEB, PRTN3, GPX1, PDYN, ZFPM1, RHD, LRP2, MIR512-2, TRPC1, MIR126, PER1, PDGFA, ATF6, TES, CSF1, MAD1L1, RACK1, AKTIP, CHRNA7, PELP1, EMP2, DEFB4A, CCL8, CRHR2,
CD1C, GNRHR, ERO1A, CDNF, NCR3, DSG3, CASR, WNT3A, DGAT1, KCNJ6, S100A12, SSTR2, HSPB8, GLP1R, DUSP21, LIN28A, MBL2, LPIN1, CCL21, POLR1H, FUT4, COQ10A, CRLS1, BCL2L11, GLS,
KRT18, CUL4A, PON3, OPRK1, C5AR1, SFTPA1, ACAN, MICAL2, MIR202, CCL26, NPM1, RALGAPA2, SKP1, MKNK1, HCN1, WNT3, F11, CASP7, SLC6A3, ICOS, CEBPA, GSK3B, CD33, RPL23, TKFC,
RAC1, PCSK9, XRCC1, PRKCA, EGF, CFTR, ASCL1, OGFR, TWIST1, CXCR6, QDPR, IL3, RAD23B, SEMA4D, VPS33A, FSHB, CYP11B1, USP18, SLC6A6, MUC1, APOE, CASP9, SIX1, CCL4, SCG2,
PROM1, SEMA3A, TFEB, PGF, CASP6, F2RL1, MIR200A, SRC, SPAG9, BAMBI, ATP1A3, NFKBIA, ALK, CAMKK2, TFAM, NR1I3, IL4, TGFB1, PAXIP1, DAB2, IL23A, ITGAM, ITGAL, GABBR1, PARP9,
PDE5A, CRBN, EGLN3, HTR3B, CTNNB1, IL2RA, ADAM15, LTB4R, KIR2DL2, BRCA1, MAPT, CD81, SHOX, ITPA, PPP1R1B, SS18, MMP7, TUBB4B, CKAP4, MIR499A, MIR483, NEWENTRY, CD34, FGFR3, IFNL3,
ITGB5, SYK, KRT19, APOH, PLAC1, SVEP1, ADK, FABP1, HBB, PCP4, CBX1, SCTR, MIR874, SET, CCND1, FASLG, CTAG1B, PER2, ACAT2, PLCG2, BRIP1, STAB2, MMP8, BMPR2, AVP,
TGFBR1, HMGCR, OASL, DMD, TLCD3A, ANPEP, BTK, S1PR1, PASK, RUNX2, MIR95, TYRO3, BBS1, CGB3, BGLAP, KLRK1, LEF1, MC1R, SLIT3, COL1A2, SLC25A27, PCNA, MAOB, CHEK2, CETP,
FOLH1, CANX, SNAI2, PAK4, BDKRB1, PMEL, CCR1, CYP2E1, IL24, NPPA, CDK1, PLCB1, F11R, FKBP5, CD40LG, TNFRSF10A, SLC19A1, MIR206, TNFSF4, PTGFR, ATG12, DNMT1, DDB2, UBA7, TAC1,
CUX1, GBA1, NME1, FGFR2, HRH4, ETV6, NANOG, SLC5A2, BMI1, S100A4, LIF, HTR2C, ISG15, FGF23, EIF2S1, ENG, DGKE, CSF3R, YPEL3, TRAF1, NUP98, IFIH1, CD1D, CHRNA5, MICA,
TPH2, PLCE1, NES, PLAUR, GRM1, MST1R, IL37, NKX2-1, CIRBP, MIR375, SLC1A2, DTX3L, HSD17B12, HAMP, CTBP2, FGF21, PTGER2, SLC22A1, DCBLD2, PTK2, TRPV5, HSD17B2, HLA-A, PTPN2, MAPK11,
TOP1, TFF3, PRAM1, HAVCR1, MCHR1, CHRNA4, BCAR1, PAPPA
